macular retinal edema
Mus musculus, Alliance of Genome Resources disease annotations

Fluid accumulation in the outer layer of the MACULA LUTEA that results from intraocular or systemic insults. It may develop in a diffuse pattern where the macula appears thickened or it may acquire the characteristic petaloid appearance referred to as cystoid macular edema. Although macular edema may be associated with various underlying conditions, it is most commonly seen following intraocular surgery, venous occlusive disease, DIABETIC RETINOPATHY, and posterior segment inflammatory disease. (From Survey of Ophthalmology 2004; 49(5) 470-90)

Identifier: DOID:4449
Synonyms: Central Retinal Edema, Cystoid; Irvine Gass Syndrome; macular edema; macular oedema; macular retinal oedema
Parent terms: is a macular degeneration; is a retinal edema
Evidence codes: IEA electronic annotation

Associated genes (14):
- Vegfa (vascular endothelial growth factor A): marker via orthology, IEA based on VEGFA (Hsa)
- Clu (clusterin): marker via orthology, IEA based on CLU (Hsa)
- Hif1a (hypoxia inducible factor 1, alpha subunit): marker via orthology, IEA based on HIF1A (Hsa)
- Nos3 (nitric oxide synthase 3, endothelial cell): implicated via orthology, IEA based on NOS3 (Hsa)
- Mir210 (microRNA 210): marker via orthology, IEA based on MIR210 (Hsa)
- Fgf2 (fibroblast growth factor 2): marker via orthology, IEA based on FGF2 (Hsa)
- Ccl2 (C-C motif chemokine ligand 2): marker via orthology, IEA based on CCL2 (Hsa)
- Epo (erythropoietin): marker via orthology, IEA based on EPO (Hsa)
- Ccl12 (C-C motif chemokine ligand 12): marker via orthology, IEA based on CCL2 (Hsa)
- Serpinf1 (serine (or cysteine) peptidase inhibitor, clade F, member 1): implicated via orthology, IEA based on SERPINF1 (Hsa)
- Apoh (apolipoprotein H): marker via orthology, IEA based on APOH (Hsa)
- Flt1 (FMS-like tyrosine kinase 1): marker via orthology, IEA based on FLT1 (Hsa)
- Il6 (interleukin 6): marker via orthology, IEA based on IL6 (Hsa)
- Kdr (kinase insert domain protein receptor): marker via orthology, IEA based on KDR (Hsa)
